Organism: Homo sapiens
Source: PanelApp Australia gene panels (green: diagnostic grade; amber: borderline; red: low evidence)

Genes on the panel (43):
- GDNF (glial cell derived neurotrophic factor): red, (monoallelic; {Hirschsprung disease, susceptibility to, 3} MIM#613711) PMID:18276829 PMID:8896568
- NRG3 (neuregulin 3): red, (monoallelic; Hirschsprung disease) PMID:23315268
- SAMD9 (sterile alpha motif domain containing 9): green, (monoallelic; MIRAGE syndrome, MIM# 617053) PMID:27182967
- CLMP (CXADR like cell adhesion molecule): green, (biallelic; Congenital short bowel syndrome , MIM#615237) PMID:22155368
- TYMP (thymidine phosphorylase): green, (biallelic; Mitochondrial DNA depletion syndrome 1 (MNGIE type), MIM# 603041; MNGIE: ptosis, ophthalmoplegia & ophthalmoparesis, hearing loss, neuropathy) PMID:9924029 PMID:14757860
- SEMA3D (semaphorin 3D): red, (unknown; Hirschsprung disease) PMID:28334784 PMID:25839327
- POLG (DNA polymerase gamma, catalytic subunit): green, (biallelic; Mitochondrial DNA depletion syndrome 4A (Alpers type), MIM# 203700) PMID:22006280
- NRG1 (neuregulin 1): amber, (monoallelic; Hirschsprung disease) PMID:22574178 PMID:21706185
- IDS (iduronate 2-sulfatase): green, (x-linked; Mucopolysaccharidosis II, MIM#	309900)
- SCN11A (sodium voltage-gated channel alpha subunit 11): green, (monoallelic; Neuropathy, hereditary sensory and autonomic, type VII, MIM#	615548) PMID:27503742 PMID:25118027
- ECE1 (endothelin converting enzyme 1): red, (monoallelic; ?Hirschsprung disease, cardiac defects, and autonomic dysfunction MIM#613870) PMID:9915973
- NIBAN3 (niban apoptosis regulator 3): amber, (biallelic; achalasia MONDO:0008698) PMID:42185265
- RRM2B (ribonucleotide reductase regulatory TP53 inducible subunit M2B): green, (both monoallelic and biallelic; Mitochondrial DNA depletion syndrome 8B (MNGIE type) MIM#612075; Progressive external ophthalmoplegia with mitochondrial DNA deletions, autosomal dominant 5 MIM) PMID:19667227 PMID:23107649
- LIG3 (DNA ligase 3): green, (biallelic; Mitochondrial DNA depletion syndrome 20 (MNGIE type), MIM# 619780) PMID:33855352
- ERBB2 (erb-b2 receptor tyrosine kinase 2): red, (biallelic; Visceral neuropathy, familial, 2, autosomal recessive, MIM # 619465, Complex neurocristinopathy) PMID:33497358
- LMOD1 (leiomodin 1): amber, (biallelic; Megacystis-microcolon-intestinal hypoperistalsis syndrome 3, MIM# 619362) PMID:28292896
- SEMA3C (semaphorin 3C): red, (unknown; Hirschsprung disease) PMID:25839327
- RET (ret proto-oncogene): green, (monoallelic; Central hypoventilation syndrome, congenital, MIM# 209880; Multiple endocrine neoplasia IIA, MIM# 171400)
- NRTN (neurturin): red, (unknown; Hirschsprung disease) PMID:21206993 PMID:10069332
- MYH11 (myosin heavy chain 11): green, (both monoallelic and biallelic; Visceral myopathy 2, MIM# 619350; Megacystis-microcolon-intestinal hypoperistalsis syndrome 2, MIM#	619351) PMID:31044419 PMID:31427716
- ACTA2 (actin alpha 2, smooth muscle): green, (monoallelic; Multisystemic smooth muscle dysfunction syndrome, MIM# 613834; Vascular aneurysms & dissections, patent ductus arteriosus, mydriasis) PMID:20734336 PMID:29300374
- EDNRB (endothelin receptor type B): green, (both monoallelic and biallelic; Waardenburg syndrome, type 4A, MIM# 277580)
- ATRX (ATRX chromatin remodeler): green, (x-linked; ATR-X-related syndrome MONDO:0016980) PMID:16688741
- EDN3 (endothelin 3): green, (biallelic; Waardenburg syndrome, type 4B, MIM# 613265)
- ERBB3 (erb-b2 receptor tyrosine kinase 3): green, (biallelic; Visceral neuropathy, familial, 1, autosomal recessive, MIM# 243180; Complex neurocristinopathy) PMID:33497358
- ACTG2 (actin gamma 2, smooth muscle): green, (monoallelic; Visceral myopathy, 155310; Megacystis-microcolon-intestinal hypoperistalsis syndrome 5, MIM# 619431) PMID:24676022 PMID:26647307
- DMD (dystrophin): green, (x-linked; Duchenne muscular dystrophy, MIM#	310200) PMID:3380114
- POLG2 (DNA polymerase gamma 2, accessory subunit): red, (monoallelic; Progressive external ophthalmoplegia with mitochondrial DNA deletions, autosomal dominant 4 MIM#610131) PMID:21555342 PMID:27775730
- TMEM70 (transmembrane protein 70): red, (biallelic; Mitochondrial complex V (ATP synthase) deficiency, nuclear type 2 MIM#614052) PMID:21147908
- MYLK (myosin light chain kinase): amber, (biallelic; Megacystis-microcolon-intestinal hypoperistalsis syndrome, 249210) PMID:28602422
- PDCL3 (phosducin like 3): amber, (biallelic; megacystis-microcolon)
- L1CAM (L1 cell adhesion molecule): green, (x-linked; Hydrocephalus with Hirschsprung disease or congenital idiopathic intestinal pseudoobstruction MIM#307000) PMID:9279760 PMID:11857550
- OPA3 (outer mitochondrial membrane lipid metabolism regulator OPA3): green, (monoallelic; Optic atrophy 3 MONDO:0008133) PMID:31119193
- SGO1 (shugoshin 1): amber, (biallelic; Chronic atrial and intestinal dysrhythmia, MIM# 616201) PMID:25282101
- RAD21 (RAD21 cohesin complex component): green, (biallelic; Mungan syndrome, MIM# 611376: Barrett esophagus, megaduodenum, cardiac abnormalities) PMID:14638363 PMID:32193685
- MYL9 (myosin light chain 9): green, (biallelic; Megacystis-microcolon-intestinal hypoperistalsis syndrome, MIM#619365) PMID:29453416 PMID:33031641
- FLNA (filamin A): green, (x-linked; Intestinal pseudoobstruction, neuronal, MIM# 300048; Congenital short bowel syndrome, MIM# 300048) PMID:17357080 PMID:23037936
- MIR145 (microRNA 145): red, (monoallelic; multisystemic smooth muscle dysfunction syndrome (MONDO:0013452)) PMID:36649075
- SOX10 (SRY-box transcription factor 10): green, (monoallelic; PCWH syndrome, MIM# 609136) PMID:10762540 PMID:10482261
- MPV17 (mitochondrial inner membrane protein MPV17): green, (biallelic; Mitochondrial DNA depletion syndrome 6 (hepatocerebral type) MIM#256810) PMID:22964873 PMID:28673863
- CHRM3 (cholinergic receptor muscarinic 3): green, (biallelic; Prune belly syndrome, MIM# 100100; Posterior urethral valves & prune belly syndrome) PMID:22077972 PMID:31441039
- DES (desmin): green, (both monoallelic and biallelic; Myopathy, myofibrillar, 1	, MIM#601419)
- OPA1 (OPA1 mitochondrial dynamin like GTPase): red, (monoallelic; gastrointestinal pseudo-obstruction) PMID:30395865

Panel: Gastrointestinal neuromuscular disease
This panel contains genes that cause disorders where intestinal pseudo-obstruction is a prominent feature of the condition. It was previously known as 'Visceral Myopathy', and was developed and is maintained by RMH. It is a consensus panel used by VCGS. This panel has been compared against the Genomics England PanelApp "Gastrointestinal neuromuscular disorders" panel V1.15, 31/07/2021, with all discordances resolved and reciprocal feedback provided to Genomics England.
Parent terms: is a Gastroenterological disorders
